Cappp
Caenorhabditis elegans, WormBase anatomy annotations

embryonic cell

Identifier: WBbt:0006185
Parent terms: is a embryonic cell

Genes expressed here (3):
- hcp-3 (Histone H3-like centromeric protein hcp-3): uncertain, WBPaper00005281
- hlh-2 (Helix-loop-helix protein hlh-2): WBPaper00002826
- pal-1 (Homeobox protein pal-1): WBPaper00004499

Genes expressed here: WBPaper00040986 (23):
C25D7.10, C50F7.5, cdc-5L, ceh-21, ceh-41, ceh-43, dhhc-10, die-1, egl-5, elt-6, hlh-1, lin-26, mab-5, myrf-2, nfyb-1, nhr-49, R144.3, rad-54.L2, saeg-2, sup-37, swsn-7, T22C8.3, tlp-1
